Organism: Mus musculus
Source: UniBind robust binding sites (part 6 of 7)
Method: ChIP-seq peaks with a well-placed motif match, within 1000 bases of a transcription start site; from most of the collection's experiments

Genes with a site, most supported first, continued:
Dennd4b, S100a9, Them4, Riiad1, Tuft1, Cgn, Selenbp1, Lysmd1, Scnm1, Tnfaip8l2, Prune1, Gm43375, Mtmr11, Gm20633, H3c14, Fcgr1, ENSMUSG00000095701, ENSMUSG00000097299, ENSMUSG00000097539, ENSMUSG00000097041, Rbm8a, 6330549D23Rik, Itga10, Gm42508, Phgdh,
Igsf3, Gm42939, Gm42538, Gm43135, Gm43241, Gm42682, Tspan2, Tspan2os, Gm42696, Gm43329, Dennd2d, 2010016I18Rik, Cd53, Kcnc4, Prmt6, ENSMUSG00000105509, Gm26358, Dbt, Sass6, Gm5710, Fnbp1l, C230031I18Rik, ENSMUSG00000105116, Gm42525, Gm43355,
Ap1ar, Gm43653, Fam241a, Casp6, Gm43522, Gm43351, Dkk2, Ints12, Gstcd, ENSMUSG00000104530, Manba, ENSMUSG00000104710, Gm18330, Gm5281, Bank1, H2az1, ENSMUSG00000105676, ENSMUSG00000105396, 4930425O10Rik, Tspan5, Stpg2, Gbp7, Gbp2, 4930519L02Rik, Gm24728,
ENSMUSG00000106361, ENSMUSG00000105619, ENSMUSG00000105959, Rpf1, Gm10287, Gm31739, Gipc2, ENSMUSG00000097293, Miga1, Lrriq3, Fpgt, Ptger3, 1810013D15Rik, Cth, Gm24016, Penk, ENSMUSG00000085996, Gm24337, Gm11798, ENSMUSG00000085295, Gm11801, Ca8, Cdh17, Gm11847, Triqk,
Tstd3, Fbxl4, Ufl1, Pnrc1, Cnr1, ENSMUSG00000082367, Lingo2, Ndufb6, Gm12391, Gm26049, Galt, Stoml2, Tesk1, ENSMUSG00000087142, ENSMUSG00000099252, Gm12493, ENSMUSG00000093185, Aldh1b1, Tmod1, Anp32b, ENSMUSG00000087500, Msantd3, Gm24177, Klf4, Epb41l4b,
Ptgr1, Gng10, Hsdl2, Prpf4, Cdc26, Bspry, Pappa, Frmd3, Gm11268, Gm27046, Rps6, Acer2, Mir31, Dmrta1, ENSMUSG00000095898, ENSMUSG00000084624, ENSMUSG00000085835, Fggy, Kank4, Plpp3, Dhcr24, Shisal2a, Foxd2, Foxd2os, Tal1,
Atpaf1, Lrrc41, Uqcrh, ENSMUSG00000096280, Gm12828, Ptprf, Hyi, Gm12862, Zfp691, Ybx1, Scmh1, Gm23540, ENSMUSG00000089588, Inpp5b, Ago3, 5730409E04Rik, Gm12939, Zfp362, Nhsl3, Sync, Gm12967, ENSMUSG00000099322, Spocd1, Serinc2, Nkain1,
Laptm5, Gm50475, Ptafr, Rpa2, ENSMUSG00000081647, Fgr, Wasf2, Sytl1, Gm22523, Cep85, Mtfr1l, Rcan3, Zfp46, ENSMUSG00000066178, Ephb2, Epha8, ENSMUSG00000089199, Alpl, Ece1, ENSMUSG00000085823, Kif17, Ddost, Cda, Gm52956, Aldh4a1,
ENSMUSG00000095878, Necap2, ENSMUSG00000085395, Fam131c, Zbtb17, Ddi2, Fhad1, 4930455G09Rik, Gm13053, Zfp268, Zfp984, Gm20707, Agtrap, Fbxo44, Fbxo2, Mtor, Gm13203, Gm15969, Pex14, Mir7023, Gm13065, Per3, Vamp3, Hes3, Icmt,
Wrap73, Gabrd, Cdk11b, Gm16023, Mrpl20, Mxra8, Perm1, ENSMUSG00000093279, ENSMUSG00000085352, Gm43489, Gm29254, Rint1, ENSMUSG00000104190, Asb10, Mir671, Wdr86, Prkag2os1, 1700096K18Rik, Xrcc2, Gm43433, Cnpy1, Dnajb6, ENSMUSG00000053121, ENSMUSG00000085099, Otof,
Cimip2c, Kcnk3, Cgref1, Krtcap3, ENSMUSG00000107211, ENSMUSG00000106896, Mir7024, Nat8l, Gm43459, Gm43457, Gm22847, ENSMUSG00000085166, Htt, Gm40318, Ppp2r2cos, Stk32b, Gm42858, ENSMUSG00000107259, Gm7854, Gm42462, Gm43427, ENSMUSG00000029089, Ccdc149, Gm43686, ENSMUSG00000106808,
Gm40304, Gm17977, Gm22536, Gm43721, Tlr6, Gm43628, Gm42725, ENSMUSG00000107362, Gm43004, Rhoh, Gabra4, Slc10a4-ps, Gm43499, 1700071G01Rik, Rasl11b, Spink2, Adgrl3, Epha5, Mkrn1-ps1, Cxcl2, Parm1, Fam47e, Gm42602, Gm42601, Prdm8,
Vamp9, Cops4, Hpse, ENSMUSG00000105097, 9430085M18Rik, ENSMUSG00000088474, Gm25721, Btbd8, ENSMUSG00000060730, Crlf2, Zfp1007, Gm15446, Zfp932, ENSMUSG00000097863, Gm42596, Ulk1, Mn1, Gm42489, ENSMUSG00000104538, Grk3, Gm43353, Mir7229, Cmklr1, Gm17122, Kctd10,
Ube3b, Tchp, Gm9936, Sppl3, Srsf9, ENSMUSG00000090728, Srrm4, Hrk, Gm43785, ENSMUSG00000106991, ENSMUSG00000106825, Rasal1, Gm15749, Oas1c, Oas1b, Hectd4, Mapkapk5, Adam1a, Gm42878, Mir7031, Cux2, Bcl7a, Zcchc8, Snrnp35, Ran,
Phkg1, Chchd2l2, Ndufa12-ps, Galnt17, Gm43483, ENSMUSG00000072573, 9030607J07Rik, Cldn3, Ccl24, Tmem120a, Orai2, Gm5050, Ift22, Cldn15, Mir6418, ENSMUSG00000090873, Mepce, Pilra, Pilrb1, Pilrb2, ENSMUSG00000106435, Cops6, ENSMUSG00000106127, Gper1, ENSMUSG00000095016,
Ints1, ENSMUSG00000064694, Gm43702, Amz1, Slc29a4, Zfp316, BC030343, Grid2ip, Kdelr2, Gm20635, Fam220a, Smim10l3, Ocm, Bhlha15, Gm15708, Zkscan5, Gm43625, Rnf6, Gm15739, Wasf3, Gm42787, Gm42531, N4bp2l1, Samd9l, 4930528H21Rik,
Tac1, Gm43961, Rnps1-ps, Gm6578, Met, Tspan12, Gm30270, Wnt16, LOC118567373, Gm17172, ENSMUSG00000086854, Mir29b-1, Plxna4, Ptn, Hipk2, Gm42962, Mgam, Trbv1, Gm38276, Or10ac1, Or13m2, Zfp212, Zfp783, Gm53041, ENSMUSG00000108117,
Aoc1, ENSMUSG00000118645, Mir148a, Gm6559, ENSMUSG00000108145, Hoxa2, Hoxa3, Gm28308, ENSMUSG00000086427, ENSMUSG00000081872, 9130019P16Rik, ENSMUSG00000093878, Adcyap1r1, ENSMUSG00000093535, Gm45193, BB365896, Gm45060, Gprin3, Ccser1, ENSMUSG00000097924, Il12rb2, Tacstd2, Rpia, Foxi3, Reep1,
Usp39, Vamp8, Sh2d6, Gm18402, Eva1a, Gm32591, 2310069B03Rik, Loxl3, Dok1, Actg2, Stambp, Smyd5, Fbxo41, A430078I02Rik, Nfu1, Gm44417, ENSMUSG00000084613, Arhgap25, Gm44198, Gp9, Gm44168, ENSMUSG00000108010, Mgll, ENSMUSG00000097730, Podxl2,
Gm1965, Gm43903, Chchd6, Chst13, Cfap100, Gm44123, ENSMUSG00000107397, Gm26011, Uba3, Frmd4b, Gm20705, ENSMUSG00000107558, Rybp, ENSMUSG00000079224, Gm44116, Gm44439, Edem1, Thumpd3, Gm43868, Cpne9, Emc3, Fancd2, Gm26982, Gm44332, Gm53039,
Tamm41, Gm17482, Mkrn2os, Gm6227, ENSMUSG00000108125, Bid, Slc2a3, Clec4a2, Clec4e, ENSMUSG00000095544, C1rb, Eno2, Lrrc23, Tpi1, Cdca3, Usp5, Lpar5, Iffo1, Mir3098, Akap3, 9330179D12Rik, Gm44190, Gm44371, Clec2f, Gm47861,
Cd69, Klra5, Gm22881, Pbp2, Ube2q2l, Plbd1, Strap, Ldhb, ENSMUSG00000087852, ENSMUSG00000087204, Gm17216, ENSMUSG00000063171, Mir295, Mir294, Mir291b, Mir293, Gm5340, Mir935, ENSMUSG00000107985, Pira12, Lair1, Rpl28, Isoc2a, Sbk2, Ccdc106,
Or6z3, Zfp954, Zfp110, Dhx34, Gm24708, Ptgir, ENSMUSG00000086533, Klc3, A930016O22Rik, Gm45167, Apoc2, Zfp112, Zfp61, Zfp94, ENSMUSG00000097215, Lypd4, Grik5, Mir7048, 9130221H12Rik, Rab4b, Gm44641, Ltbp4, Gm44684, Zfp59, Zfp780b,
Zfp850, Eid2, Rps16, ENSMUSG00000077711, Rasgrp4, Kcnk6, 2200002D01Rik, Spint2, Dpf1, Zfp790, Zfp940, Gm26554, Nfkbid, ENSMUSG00000109509, Prodh2, Arhgap33, Hspb6, Upk1a, Etv2, ENSMUSG00000104113, Gm12771, ENSMUSG00000083568, Gpi1, Gm38285, 2610021A01Rik,
Nkg7, Zfp819, Gm18905, Napsa, Fuz, Cpt1c, Gm15545, Rps11, Mir7055, Dkkl1, Cd37, Ppfia3, Bax, ENSMUSG00000109602, Abcc6, Abcc8, ENSMUSG00000110060, Mrgpra6, Gm45282, Gm29296, Svip, Tubgcp5, Ube3a, Gm32633, Fan1,
Gm45082, Entrep2, Pcsk6, Gm20684, Lrrc28, ENSMUSG00000109280, Gm44835, Mir9-3hg, Gm44974, Anpep, Ap3s2, ENSMUSG00000097699, Gm45206, Prc1, Gm15880, Homer2, Gm10160, Il16, Abhd17c, Zfand6, 2610206C17Rik, Ccdc83, Ints4, Pak1, Lrrc32,
Thap12, ENSMUSG00000086477, Gdpd5, Kcne3, Pgm2l1, Gm34821, Ucp2, Relt, Stard10, Or52k2, Trim34a, Gm45885, Dchs1, Ppfibp2, ENSMUSG00000049740, Gm23100, Gm45819, Rnf141, Irag1, ENSMUSG00000085049, Gm44652, Gm27991, Igsf6, ENSMUSG00000053081, Usp31,
Gm44740, Plk1, ENSMUSG00000086942, Prkcb, Gm44663, Aqp8, Gsg1l, Sbk1, Lat, Gm25579, Zfp771, Zfp629, Setd1a, Kat8, Pycard, Gm45205, Itgam, ENSMUSG00000108596, Armc5, Gm43580, ENSMUSG00000088566, Gm10584, ENSMUSG00000109137, ENSMUSG00000109635, ENSMUSG00000108478,
ENSMUSG00000109598, 5830432E09Rik, Ebf3, Glrx3, Gm45668, Nkx6-2, Eps8l2, Cracr2b, Ifitm10, Gm44732, Slc67a1, ENSMUSG00000073778, Fgf3, Mrgprf, Arhgef18, Gm44776, Mcemp1, Fcer2a, Evi5l, Timm44, Zfp958, Gm6410, Gm45076, Gm44789, ENSMUSG00000109291,
Rab20, ENSMUSG00000096957, Naxd, Gm45592, ENSMUSG00000031510, Gm45560, ENSMUSG00000086770, ENSMUSG00000081951, F10, Cul4a, Pcid2, Slc9d1, Dcun1d2, ENSMUSG00000107742, Dlgap2, Gm16350, ENSMUSG00000110286, 2610005L07Rik, Ido1, Gm26208, ENSMUSG00000088736, Mir8108, ENSMUSG00000110127, Lsm1, Bag4,
ENSMUSG00000087981, Adgra2, Rab11fip1, Unc5d, Gm3985, Ppp2cb, Gsr, Rbpms, ENSMUSG00000109869, Gm45350, Gm45301, Gm38414, Lonrf1, AI429214, ENSMUSG00000085672, Gm37972, Mtnr1a, Sorbs2os, Gm45479, Stox2, Fbxo8, Cep44, Hand2os1, Sh3rf1, 1700001D01Rik,
Tll1, Gm32568, Npy5r, Tssk6, ENSMUSG00000110052, Crlf1, Kcnn1, ENSMUSG00000020887, Aprt-ps, Plvap, Slc27a1, Fcho1, Zfp961, Gm39197, ENSMUSG00000083922, Med26, Rasd2, Tmem184c, 1700092C02Rik, Gm47209, Smarca5, Rnf150, Gm45449, Clgn, Gipc1,
Cacna1a, Trmt1, Farsa, ENSMUSG00000003812, Wdr83, Wdr83os, Gm45425, ENSMUSG00000082484, Gm45289, Gm45290, Gm28516, Lpcat2, Slc6a2, ENSMUSG00000093005, Nudt21, Ogfod1, ENSMUSG00000110524, Cpne2, ENSMUSG00000110708, Gm7418, Adgrg1, Adgrg3, Gm31224, Gm45877, Hsd11b2,
Dpep3, Dpep2nb, ENSMUSG00000054069, Cdh1, ENSMUSG00000102271, ENSMUSG00000090039, Clec18a, Gm24793, Kars1, Terf2ip, Sdr42e1, ENSMUSG00000110459, Osgin1, Wfdc1, Mir7687, Gm37609, Gm20406, Gm20681, Mvd, Gm26497, Acsf3, Gm39271, Gm45894, 4732419C18Rik, Gm45866,
Pgbd5, Capn9, Trim67, ENSMUSG00000090118, Fsaf1, Gnpat, Disc1, Gm16237, Pcnx2, A730098A19Rik, Slc35f3, ENSMUSG00000088710, Gm11168, Mmp8, Med17, Or7e176, Col5a3, Ppan, Gm50491, Slc44a2, Gm39302, Ccdc159, Tmem205, ENSMUSG00000111856, Gm3028,
Dpy19l1, Gm47772, Gm25861, Gm25346, Glb1l2, Gm48796, ENSMUSG00000111673, Nfrkb, Barx2, ENSMUSG00000111166, Ets1, Nrgn, Or8g2, ENSMUSG00000097205, Mir100, Gm48814, ENSMUSG00000111167, A030010E16Rik, Gm30373, Thy1, C2cd2l, Hyou1, ENSMUSG00000111088, Scn4b, Tagln,
Mir7087, Pafah1b2, Gm47197, Nxpe2, Ttc12, Pih1d2, Nkapd1, Hoatz, Zc3h12c, Cul5, Gm16124, Cib2, Lingo1, Mpi, Cyp11a1, Stoml1, Nptn, Larp6, Paqr5, Glce, Mir5133, Spesp1, Pias1, Gm2553, Kbtbd13,
Rasl12, Plekho2, Rbpms2, Aph1c, Gm17098, C2cd4b, C2cd4a, Ice2, Anxa2, Ccnb2, Gm48677, Gm47818, Gm34829, Ddx43, ENSMUSG00000090724, Gm46138, ENSMUSG00000110856, Hmgn3, Gm29054, Gm37307, Gm48821, Snap91, Cep162, Tbx18, 9430037G07Rik,
Bcl2a1a, Gm47409, Gm47410, Tmed3, Plscr1, Chst2, U2surp, Gm28424, ENSMUSG00000100825, Pls1, Xrn1, Rnf7, ENSMUSG00000101209, Mrps22, ENSMUSG00000103857, Dbr1, Stag1, Gm36958, Gm29600, ENSMUSG00000100346, Gm22720, Pcbp4, Gpr62, Nprl2, Cyb561d2,
Gm9917, Hyal1, Naa80, Gnai2, Mon1a, Gm23856, Mst1r, Gm20661, Amigo3, Bsn, Gm37247, Dag1, Pfkfb4, Gm38004, Ccdc51, Tma7, Smarcc1, Ngp, Pth1r, Prss43, Lrrc2, Stac, ENSMUSG00000097821, Tgfbr2, Gm17396,
Dlec1, Xylb, Scn11a, ENSMUSG00000111792, Gm26448, Gm47097, Gm47113, Pomgnt2, ENSMUSG00000111873, Snrk, Gm35454, 9530059O14Rik, Ccr9, Slc6a20a, Gm17200, Ccr1, Ccr1l1, Syp, Gpkow, Was, ENSMUSG00000093217, Maoa, Gm14636, Slc9a7, ENSMUSG00000082855,
Jade3, Septin6, Rhox7-ps2, Gm16383, ENSMUSG00000082005, Dcaf12l1, Gpr119, Hs6st2, Mospd1, Rtl8a, Htatsf1, Aff2, Gm14705, Cetn2, Nsdhl, Zfp275, Haus7, Atp2b3, Ccnq-ps1, Dusp9, Pnck, Pdzd4, Fam50a, G6pdx, Cmc4,
Tab3, Eif2s3x, ENSMUSG00000109459, Las1l, Gm6184, Ogt, ENSMUSG00000098262, Zcchc13, Slc16a2, Nexmif, 5530601H04Rik, Magee1, Cox7b, ENSMUSG00000083210, Mir361, Pabpc5, Cenpi, Gm15154, Btk, ENSMUSG00000082011, Nxt2, Capn6, ENSMUSG00000105967, Amot, Apex2,
Usp51, Spin2c, Bclaf3, Map3k15, Fancb, Mospd2, Gm15232, Mid1, Asmt, Sox17, Oprk1, Rb1cc1, ENSMUSG00000090031, Vcpip1, Gm39590, ENSMUSG00000104025, ENSMUSG00000095780, Gm15603, Gm28659, A830018L16Rik, Slco5a1, ENSMUSG00000069620, Gm36947, Gm37400, Kcnb2,
Jph1, Gm45784, Gm28756, Sdhaf4, ENSMUSG00000102495, Adgrb3, Gm6473, Khdrbs2, Gm37618, Gm23792, Gm38336, Plekhb2, ENSMUSG00000102762, Lman2l, Gm37909, Gm33533, Cnga3, Lyg1, Gm16152, ENSMUSG00000102984, Nms, Snord89, ENSMUSG00000102471, ENSMUSG00000097083, Gm37347,
Gm17970, Il18r1, Tmem182, ENSMUSG00000097063, Gm23126, Gpr45, AI597479, Gm29610, Nck2, Gm26352, Gm29247, Col3a1, ENSMUSG00000105211, Gm38211, Wdr75, Slc39a10, Gm28527, Gm19206, ENSMUSG00000101702, Mfsd6, Dnah7a, Coq10b, ENSMUSG00000103030, 1700126A01Rik, Sgo2a,
Aox2, Ndufb3, Hycc2, Gm25502, Gm37977, Gm37531, Icos, Gm29640, Gm37121, Eef1b2, Ndufs1, ENSMUSG00000098850, Adam23, ENSMUSG00000086836, Klf7, ENSMUSG00000101387, Gm28112, Vwc2l, Tns1, Catip, Vil1, Cnot9, Usp37, Plcd4, Wnt10a,
Ihh, Zfand2b, Glb1l, Stk16, Gm28902, Gm15179, Gm15183, ENSMUSG00000100553, Sgpp2, Mogat1, ENSMUSG00000090486, ENSMUSG00000099364, Gm29125, Col4a4, Col4a3, ENSMUSG00000113084, ENSMUSG00000101784, ENSMUSG00000094946, Gm16028, ENSMUSG00000064414, Spata3, Htr2b, Gm37914, Nppc, Gm29097,
Chrng, Eif4e2, Ngef, Atg16l1, Gm5832, Gm15371, Ugt1a1, Hjurp, Spp2, Gm29538, Gbx2, Gm28721, Mlph, Gm29100, Or6b3, Or9s23, ENSMUSG00000097001, Gm28478, Or9s14, Mir6901, Mterf4, Gm28535, Gm5264, Gm9499, ENSMUSG00000096085,
Gm28404, Tnfrsf11a, Phlpp1, Serpinb5, Gm3332, Gm28467, ENSMUSG00000101179, Gm15392, Gm28590, ENSMUSG00000101015, Gm23370, ENSMUSG00000106489, Gm38301, Tmem163, ENSMUSG00000099760, ENSMUSG00000101535, Gm25384, Gm29597, Cd55, ENSMUSG00000085526, Zp3r, Pfkfb2, Gm29427, Fam72a, Avpr1b,
Gm38067, Lrrn2, ENSMUSG00000101102, Etnk2, Gm8596, Prelp, Adora1, Kdm5b, ENSMUSG00000102474, ENSMUSG00000054412, Lad1, ENSMUSG00000103594, ENSMUSG00000101413, ENSMUSG00000104366, ENSMUSG00000096432, ENSMUSG00000102277, Gm28501, Gm37101, 2310009B15Rik, Gm37470, ENSMUSG00000080878, Shcbp1l, Dhx9, Npl, Rgs8,
Gm37539, Nphs2, Gm28693, Brinp2, Tnr, Gm36975, Klhl20, Tnfsf4, Gm37638, Mir214, Vamp4, ENSMUSG00000092188, Mettl18, Firrm, Nme7, Blzf1, Gm37411, Xcl1, ENSMUSG00000087886, Gm37559, Gm16565, Gm37469, Styxl2, Fam78b, Gm16701,
Hsd17b7, 3110045C21Rik, Fcgr2b, ENSMUSG00000098965, Nr1i3, Gm37010, Cd84, Vangl2, Pea15a, Casq1, Pigm, Slamf9, Gm24817, Or6n2, Gm36307, Kmo, ENSMUSG00000103367, Zbtb18, Gm37306, Gm37858, Gm24919, Gm16564, Gm37033, ENSMUSG00000104202, Acbd3,
ENSMUSG00000085563, Nvl, ENSMUSG00000081214, Gm16547, Gm5533, Fbxo28, Gm5706, ENSMUSG00000102234, Capn8, Gm37986, Gm37223, Mark1, Bpnt1, Gm52958, Slc30a10, Gm2061, Gm38268, Gm37491, Gm37849, ENSMUSG00000094131, A730013G03Rik, Utp25, Lamb3, ENSMUSG00000104182, Gm37783,
ENSMUSG00000103776, Cd46, ENSMUSG00000099208, Ppp1r14c, ENSMUSG00000082247, Zbtb2, Gm21781, Ust, Gm48728, Gm48748, ENSMUSG00000053980, Gm15568, Adgb, Rpl17-ps11, Gm22546, ENSMUSG00000098635, ENSMUSG00000112494, ENSMUSG00000019865, Vta1, Gm47712, Ect2l, Ccdc28a, ENSMUSG00000096977, Olig3, Map7,
4930405J17Rik, Aldh8a1, Gm29323, Gm26581, Gm10825, Slc2a12, Tbpl1, Vnn1, Taar4, Gm6884, ENSMUSG00000087400, Enpp3, Med23, ENSMUSG00000093282, ENSMUSG00000112597, Gm25016, Lama2, Gm8767, Gm47704, Lama4, ENSMUSG00000085799, ENSMUSG00000111358, Mfsd4b2, ENSMUSG00000111620, Gm18986,
Gm47473, 5730435O14Rik, ENSMUSG00000111131, ENSMUSG00000085666, ENSMUSG00000088165, Scml4, Sobp, Pam16l, ENSMUSG00000111377, 4933404K13Rik, Prep, Gm49339, Lilrb4b, ENSMUSG00000112766, Vgll2, Gm6627, Slc35f1, Gm7001, Sh3rf3, Gm23223, Septin10, Sowahc, Mir466j, ENSMUSG00000104762, Prf1,
Mir7662, Srgn, Gm48146, Gm48353, Gm38063, Gm47897, Gm26359, 4930563J15Rik, ENSMUSG00000112793, Cabcoco1, Tmem26, Gm33130, Gm48025, Gm24984, ENSMUSG00000093548, ENSMUSG00000084622, Ggt1, Zfp280b, Mir678, S100b, 1700094J05Rik, ENSMUSG00000085468, Gm48276, Pcbp3, Krtap12-24,
Krtap10-30, Krtap10-29, Krtap10-35, Gm30400, Spmap2, Fgf22, Fstl3, Grin3b, Cnn2, Gpx4, Dazap1, 2310011J03Rik, Adamtsl5, Plk5, Onecut3, Rexo1, Gm49322, Dot1l, Gng7, Pias4, Zfr2, Tbxa2r, Gipc3, Smim24, S1pr4,
Sirt6, Gm10778, Gm18556, Zfp938, Nfyb, Gm47561, Eid3, Gm40723, Nopchap1, 4930463O16Rik, Polr3b, ENSMUSG00000097309, ENSMUSG00000089451, Fhl4, Tmem263, ENSMUSG00000111609, Gm1559, Gm5174, 1810014B01Rik, Gm16270, Gm16280, Ascl1, Gm30073, Washc3, Gnptab,
Slc17a8, Actr6, Gm5780, Gm47592, 4930534H03Rik, Nedd1, Mir1931, Hal, Snrpf, 4933408J17Rik, ENSMUSG00000087798, Gm48126, Cep83, Cep83os, Mir3058, ENSMUSG00000074780, Gm33543, ENSMUSG00000112316, ENSMUSG00000079183, Gm25658, Gm37631, ENSMUSG00000090665, Alx1, Slc6a15, Gm15666,
Ccdc59, Mettl25, Gm38117, Syt1, Gm17849, Gm5176, Gm48047, Kcnc2, Trhde, ENSMUSG00000084865, Ptprr, Kcnmb4os1, ENSMUSG00000093404, Gm26579, Best3, Gm47899, Gm16321, Gm48118, Gm48435, ENSMUSG00000112539, Gm35696, D930020B18Rik, Gm35865, Kics2, ENSMUSG00000112417,
Gm24179, Marchf9, Mbd6, ENSMUSG00000092593, Arhgap9, Shmt2, Spryd4, Apof, Mir6914, Rpl41, Pym1, Mmp19, Gm47093, Dnajc14, Gm25494, Gm24717, Gm5181, ENSMUSG00000087111, Eif4enif1, Inpp5j, ENSMUSG00000084310, ENSMUSG00000098503, ENSMUSG00000098948, Gal3st1, Ascc2,
Emid1, Gm11966, Ykt6, Zmiz2, Hus1, ENSMUSG00000085652, Ddc, Fbxo48, Eldr, Gm12036, Gm12043, Wdpcp, Mdh1, Rpsa-ps3, Gm12055, ENSMUSG00000085665, 1700061J23Rik, ENSMUSG00000104783, ENSMUSG00000055010, ENSMUSG00000085167, 4933427E13Rik, Mir6372, ENSMUSG00000065889, Vrk2, ENSMUSG00000068314,
Ccdc85a, Efemp1, Gm12094, Eml6, Acyp2, Gm12102, Bod1, Gm12107, Cpeb4, Nsg2, Mpg, Efcab9, Gm8192, ENSMUSG00000064577, Gabrg2, Sft2d1rt, Nipal4, Cyfip2, Cdk2ap1rt, Or2v1, Or2y1f, Or2y1e, Or2y1d, Mapk9, ENSMUSG00000080487,
Rasgef1c, Gm26542, Gm12200, ENSMUSG00000081296, Msantd5, Platr20, Jade2, Gm12205, Sowaha, ENSMUSG00000054450, Il13, Pdlim4, Ccdc69, Gm12246, Gm12253, Or2t49, Or2ak7, Rnf187, H3f4, Or2b11, ENSMUSG00000108457, Or2w25, Tom1l2, Drc3, Rps13-ps5,
ENSMUSG00000082032, B9d1, ENSMUSG00000060808, Epn2, Grap, ENSMUSG00000083212, ENSMUSG00000085762, Gm10428, Hs3st3b1, Cox10, ENSMUSG00000087497, Gm12295, Map2k4, Rcvrn, Glp2r, Gm12304, Pik3r5, Ccdc42os, Gm12306, Aloxe3, Kcnab3os, ENSMUSG00000081333, Spem2, Mir6924, Clec10a,
Slc16a11, Vmo1, Gltpd2, Mir6925, ENSMUSG00000076232, ENSMUSG00000082983, Nlrp1b, Wscd1, 4933427D14Rik, Gm57849, Txndc17, Smtnl2, Spns3, Ube2g1, Camkk1, 4732414G09Rik, Tax1bp3, Emc6, Or1e35, Rap1gap2, Mir6926, Ovca2, Dph1, Doc2b, Trarg1,
Blmh, Pipox, Sez6, ENSMUSG00000064540, Snord4a, Proca1, Sebox, Ccnq, ENSMUSG00000086474, Adap2, Rhot1, Rhbdl3, Tmem98, Ccl12, Ccl8, Cct6b, Zfp830, Rad51d, Slfn5os, ENSMUSG00000098840, ENSMUSG00000083161, Slfnlnc, ENSMUSG00000083932, Acaca, Ca4,
Gm11439, Gm11443, ENSMUSG00000080823, Gm26439, Tubd1, Rps6kb1, Rad51c, Tex14, Septin4, Gm11505, Gm15893, 4930556N13Rik, Coil, Trim25, Gm45883, Smim36, Luc7l3, Rsad1, Acsf2, ENSMUSG00000089404, Gm11522, Ngfr, Snf8, Atp5mc1, Calcoco2,
Hoxb8, Hoxb7, Mir10a, ENSMUSG00000087117, Pnpo, Mrpl10, Lrrc46, Osbpl7, Gm11574, ENSMUSG00000047988, Mllt6, Cwc25, Gm11630, ENSMUSG00000098827, Neurod2, Ppp1r1b, Ormdl3, Psmd3, ENSMUSG00000085955, Gm12359, Casc3, Wipf2, Krtap1-3, Krtap4-1, Krtap4-24,
Krtap4-6, Gm52963, Gm14188, Krtap4-22, Krtap4-8, Krtap4-9, Krtap4-23, Krtap4-20, Krtap4-27, Krtap4-16, Krtap9-5, Gm11553, Krtap29-1, Krtap16-1, Gm52966, Krt9, Krt14, Odad4, Kat2a, ENSMUSG00000089049, Tubg2, Cntnap1, Vps25, Gm28156, Rnd2,
G6pc3, ENSMUSG00000082487, ENSMUSG00000086283, Eftud2, Dnaaf19, Hexim2, ENSMUSG00000092371, Itgb3, Kcnh6, Gh, Kpna2, Psmd12, ENSMUSG00000059706, Cacng1, ENSMUSG00000098991, Gm52957, Mir7223, Or51q1b-ps1, Rgs9, ENSMUSG00000099630, 1700012B07Rik, Kcnj16, ENSMUSG00000085324, 4732490B19Rik, Cpsf4l,
Sdk2, Rpl38, Dnai2, Mir3968, Gm11704, Llgl2, Myo15b, Gm11742, Snord1a, St6galnac2, Mxra7, Gm11745, Syngr2, Gm20708, Afmid, Tk1, Socs3, Pgs1, Mir6933, ENSMUSG00000088119, Cep295nl, Cbx8, ENSMUSG00000085548, Card14, Gm11762,
Mir338, Mir3065, Gm11770, ENSMUSG00000093264, Mir6935, Mrpl12, Ppp1r27, Pcyt2, Sectm1a, Gm11791, Gm48511, Efr3b, Gm17541, Fam228a, Ubxn2a, ENSMUSG00000112615, Gm48076, Slc7a15, Sdc1, ENSMUSG00000096940, Gm47391, ENSMUSG00000097627, Ddx1, ENSMUSG00000113397, Gm7126,
Gm48606, Cimip5, Kcnf1, Nol10, ENSMUSG00000114024, ENSMUSG00000113570, Gm19196, Grhl1, Gm29968, Rnf144a, Mir6538, Rsad2, Gm48905, Gm25408, Gm16267, ENSMUSG00000052376, Gm34047, Crppa, ENSMUSG00000091007, Immp2l, ENSMUSG00000077613, Lrrn3, Nrcam, Gm48182, Stxbp6,
Gm43517, Coch, Gm27014, Gm25917, ENSMUSG00000066491, Pax9, Slc25a21, Foxa1, Ttc6, ENSMUSG00000058933, Fkbp3, Mdga2, Gm2912, Dnaaf2, Pole2, Gm47545, Gm18030, ENSMUSG00000114005, Actr10, ENSMUSG00000087109, ENSMUSG00000095382, ENSMUSG00000077785, Hif1a, ENSMUSG00000112096, Gphn,
Gm48226, Zfyve26, Gm30025, Ccdc177, Adam21, Ttc9, Map3k9, ENSMUSG00000113303, ENSMUSG00000084705, Fcf1, Arel1, Rps6kl1, Gpatch2l, Gm48873, Adck1, Gm5655, ENSMUSG00000064412, Gm40893, Zc3h14, Gm20682, 3300002A11Rik, Gm48383, Rps6ka5, Gm36756, Ppp4r3a,
Tc2n, Gm28373, Gm21971, Gm47042, Cox8c, Fam181a, Asb2, Otub2, Ppp4r4, Serpina3m, Gm24334, Dicer1, Clmn, Tcl1b1, D430019H16Rik, Atg2b, Gm32635, ENSMUSG00000083861, Gm16084, Gm15208, ENSMUSG00000082203, ENSMUSG00000112971, Mir673, Mir3071, Mir136,
ENSMUSG00000097451, B830012L14Rik, Dio3, Mir1247, Dio3os, Gm19605, Gm17111, Gm48630, Traf3, 5033406O09Rik, Mir203, B020018J22Rik, ENSMUSG00000103898, Pld4, Tex22, Mta1, Tedc1, ENSMUSG00000092683, ENSMUSG00000092737, ENSMUSG00000104594, Ighj1, Ighd4-1, Ighv7-2, ENSMUSG00000095130, ENSMUSG00000095204,
Ighv8-9, Ighv1-76, Vipr2, Dync2i1, ENSMUSG00000065348, ENSMUSG00000088797, Gm6171, ENSMUSG00000114030, ENSMUSG00000096107, Tasor2, Calml3, Calm4, Calm5, Gm47905, Akr1e1, ENSMUSG00000094772, ENSMUSG00000080562, 1700016G22Rik, Gm47514, Larp4b, Gm8784, Gm47323, Gm16419, Ero1b, Prl2c2,
Nid1, Gm48783, B3galnt2, Gm18856, Gm32526, ENSMUSG00000113688, Vps41, ENSMUSG00000088989, H4c11, H4c12, H4c17, ENSMUSG00000105256, Btn1a1, ENSMUSG00000104771, H2bc7, H2ac7, H2bc4, H2ac6, ENSMUSG00000104997, Slc17a1, Gm23340, D130043K22Rik, Dcdc2a, Agtr1a, Hus1b,
Exoc2, ENSMUSG00000056257, ENSMUSG00000082014, 4930401O12Rik, Gm22330, Wrnip1, Gm47662, Serpinb9e, Serpinb9g, Serpinb6e, Tubb2a, Gm47150, 1700011B04Rik, Ppp1r3g, Gm48770, Fars2, Lyrm4, Gm47707, Gm47711, Gm29458, ENSMUSG00000114828, Snrnp48, ENSMUSG00000114300, Gm47316, Gm48570,
Tmem170b, Edn1, Gm34084, ENSMUSG00000113492, Gm23104, Gmpr, Gm47460, ENSMUSG00000089131, Bicd2, Ippk, Cenpp, Nol8, Fbxw17, Gm47554, Gm37872, ENSMUSG00000113737, Ror2, Sfxn1, Hrh2, Fam193b, Gm47071, Ntrk2, ENSMUSG00000114490, Gm35333, Ctla2b,
Gm49392, Ctla2a, Gm49391, ENSMUSG00000096212, ENSMUSG00000113626, Fbp1, Mir27b, Mir23b, Mir24-1, Slc71a2, Zfp759, Zfp459, Fastkd3, Mtrr, 4930547H16Rik, Gm26018, Mir466f-4, Nkd2, Slc9a3, Glrx, Gpr150, Nr2f1os, Gm8447, ENSMUSG00000091419, Gm22778,
Serinc5, Gm15907, Snora47, Crhbp, Polk, Cert1, Gm48575, Gm18134, Mccc2, Naip1, Gtf2h2, Gm47007, ENSMUSG00000064455, Gm16416, Rgs7bp, ENSMUSG00000042590, ENSMUSG00000114459, ENSMUSG00000114307, Gm38397, Mier3, ENSMUSG00000114656, Mcidas, Mir449c, Cdc20b, Gm47464,
Gm47479, Emb, Gm17509, Fgf10, ENSMUSG00000086709, Paip1, 4833420G17Rik, Gm8396, Pxk, Fam107a, Gm48267, Gm47779, Nr1d2, Gm48781, Nudt13, ENSMUSG00000084942, Dusp29, ENSMUSG00000084940, Kcnma1, 4930519K11Rik, Gm18276, Gm47907, ENSMUSG00000114922, Hesx1, Gm18398,
Gm48004, Gm48005, Cacna2d3, Il17rb, Cacna1d, Dcp1a, Nek4, Stab1, Tnnc1, Sema3g, Gm49270, Galnt15, Vstm4, Gm25498, Antxrl, ENSMUSG00000115431, Dydc1, Ptger2, Gm15601, Gm15516, ENSMUSG00000115382, Gm15221, Gm10371, Gm49132, Gm49136,
Mapk1ip1l, ENSMUSG00000114977, Gm49004, ENSMUSG00000115060, Gm49310, Gm49307, ENSMUSG00000087756, Rpl19-ps3, Gm49342, Pnp, Gm49038, Or5au1, Gm49258, Mettl3, Sall2, Trav12-3, Trav16, Trav17, Gm43434, Traj53, Traj55, Traj54, Traj30, Traj28, Traj27,
Or6e1, Gm3945, Zfhx2, Thtpa, Adcy4, Ripk3, Mcpt9, Ctsg, Gm33472, Phf11d, Gm19716, Amer2, Mipep, Mipepos, ENSMUSG00000114642, Kcnrg, Gm18146, ENSMUSG00000114260, Sox7, Fzd3, Fbxo16, Stmn4, Nkx3-1, Bmp1, Lgi3,
Reep4, Hr, Gm49244, Gfra2, ENSMUSG00000109446, ENSMUSG00000115085, Gm15629, Gm48931, Gm25517, Gpalpp1, Nufip1, Enox1, Gm49003, Epsti1, ENSMUSG00000093684, Pcdh8, Gm48922, Gm25415, ENSMUSG00000115052, Dach1, Prr30, Uchl3, Cln5, Slain1, ENSMUSG00000093192,
ENSMUSG00000094275, 4930449E01Rik, Slitrk1, Gpc5, Hs6st3, ENSMUSG00000097903, Gm18076, ENSMUSG00000085133, Gm33299, Ubac2, ENSMUSG00000102112, Zic5, Gm49232, Gm10250, ENSMUSG00000114998, Gm49095, ENSMUSG00000094402, ENSMUSG00000095663, Gm5210, Prlr, Dnajc21, Brix1, Rad1, Adamts12, 1700047G03Rik,
ENSMUSG00000115441, ENSMUSG00000115356, Gm41277, ENSMUSG00000115840, Mir7212, ENSMUSG00000115554, ENSMUSG00000115161, Trio, ENSMUSG00000087836, Gm49284, Gm41290, ENSMUSG00000115808, Stk3, ENSMUSG00000115811, Gm49224, Gm41300, ENSMUSG00000115621, ENSMUSG00000084316, Gm41307, ENSMUSG00000115587, ENSMUSG00000115070, Fzd6, ENSMUSG00000097875, Abra, Gm24751,
Gm18531, Gm18092, Trhr, Gm49079, Gm23530, Csmd3, Med30, Ext1, Gm23200, ENSMUSG00000114969, Gm20712, Lratd2, Gm22521, Gm46499, Gsdmc, ENSMUSG00000115646, Tmem71, 1700012I11Rik, ENSMUSG00000095129, Trappc9, Gm7908, Gm17189, Ly6a, Gm5960, Ly6c2,
Ly6a2, Gm28117, Ly6f, 9030619P08Rik, Rhpn1, Gm23747, Naprt, ENSMUSG00000089396, Mir6952, ENSMUSG00000115946, Vps28, ENSMUSG00000116298, Gm20688, 1700025B11Rik, Gm36245, Cacng2, ENSMUSG00000092375, Ift27, Gm49694, Pvalb, ENSMUSG00000115854, Mfng, Galr3, Eif3l, Polr2f,
1700088E04Rik, Baiap2l2, Gm49520, Gtpbp1, Mir7213, ENSMUSG00000116125, Pdgfb, ENSMUSG00000088219, Gm23220, Gm19141, Gm49553, Gm49444, Polr3h, Pmm1, ENSMUSG00000116157, Gm49502, Cenpm, n-R5s41, Cyp2d22, Gm19267, Cyp2d35-ps, Nfam1, Parvb, Gm22890, Shisal1,
Mir1249, Gramd4, Cerk, ENSMUSG00000086424, ENSMUSG00000115918, Gm49472, Brd1, Tubgcp6, Mir7118, Cimap1b, Klhdc7b, Mapk8ip2, ENSMUSG00000086602, Gm18685, ENSMUSG00000095169, Gm23129, ENSMUSG00000115699, 4833422M21Rik, ENSMUSG00000095638, Gm49506, ENSMUSG00000087397, Gm25668, H1f7, Spmip11, Kmt2d,
Gm49437, ENSMUSG00000116506, Gm8973, Prph, Gm49485, Faim2, ENSMUSG00000116250, Gm17349, Gpd1, Lima1, Gm49494, ENSMUSG00000115856, ENSMUSG00000116182, Mir6961, Tamalin, A330009N23Rik, Atg101, Krt88, ENSMUSG00000105581, Krt90, ENSMUSG00000106412, ENSMUSG00000115983, ENSMUSG00000116129, Gm49426, ENSMUSG00000105682,
Krt1, Krt8, Gm36026, Pfdn5, Sp1, Gm24128, Pcbp2, Hoxc11, Hoxc10, Hoxc9, Hoxc6, Ppp1r1a, ENSMUSG00000095834, Gm20695, ENSMUSG00000080485, Gm15539, ENSMUSG00000083579, Srl, Nagpa, Alg1, ENSMUSG00000008658, Gm24579, Mettl22, Gm1600, Nubp1,
Tvp23a, Dexi, ENSMUSG00000087384, Prm2, Gm21859, ENSMUSG00000116274, Snn, Txndc11, ENSMUSG00000076258, Gm24145, ENSMUSG00000080790, Snx29, ENSMUSG00000115936, Gm25276, Parn, Bfar, Pphln1-ps1, Gm15950, Gm49530, Gm7748, Igll1, Ypel1, Gm9974, Gm6440, Hic2,
Gm49573, Snap29, Pi4ka, Slc7a4, Gm18335, Scarf2, Ess2, AA914427, Mir185, Txnrd2, Gm49588, Cldn5, ENSMUSG00000097945, Gm49745, Gm49744, ENSMUSG00000116808, Gm18769, Gm16863, ENSMUSG00000068487, Gm15651, Crygs, Gm8130, Adipoq, Gm49515, Gm4521,
9030404E10Rik, Lrrc15, Gm49757, Apod, Gm46560, Gm24879, Hmgb1-ps6, Senp5, Bex6, Wdr53, Fbxo45, ENSMUSG00000116900, Muc20, Umps, Gm15829, Sec22a, Sema5b, Parp14, Stfa2l1, Cstdc6, Gm49653, ENSMUSG00000116821, Iqcb1, Hcls1, ENSMUSG00000095395,
ENSMUSG00000105863, Cd80, ENSMUSG00000081444, Drd3, Sidt1, Cd200, Abhd10, Cd96, Bbx, Cblb, Mir5118, Zbtb11, ENSMUSG00000102101, Gm8938, ENSMUSG00000097896, Gm49576, Gm26019, ENSMUSG00000116574, Gm49649, Gm19082, Gm49680, Gm25916, Btg3, 4930478L05Rik, Ncam2,
Gm6032, ENSMUSG00000115469, Gm49226, Cyyr1, Gm24891, Krtap6-2, Gm49710, ENSMUSG00000116582, Paxbp1, 4931406G06Rik, Olig2, Olig1, A930006K02Rik, Gm49626, Gm49625, Ifnar1, Gm7860, ENSMUSG00000116947, Psmg1, Hmgn1, B3galt5, Gm9242, Gm7043, Ldhal6b, Zdhhc14

Transcription factor: Runx2 (runt related transcription factor 2)
